Organism: Homo sapiens
Source: miEAA, miRBase Seed family mature

microRNAs (5):
- hsa-miR-6133
- hsa-miR-6129
- hsa-miR-4510
- hsa-miR-6130
- hsa-miR-6127

microRNA set: GAGGGAG
